Organism: Caenorhabditis elegans
Source: WormEnrichr library GO Biological Process GeneRIF
Set type: genes linked to the term through PubMed papers that mention both

Genes (37):
cep-1, tra-1, egl-1, vab-23, lin-45, lin-3, bet-1, ced-10, let-60, riok-1, let-7, lin-56, mls-2, rin-1, fbf-2, lin-35, unc-14, lin-39, unc-51, sos-1, rom-1, ksr-1, puf-8, cwn-1, lin-12,
lin-41, mpk-1, daf-18, smo-1, lin-1, lin-15A, let-23, unc-5, rheb-1, fbf-1, ndk-1, eps-8

Set: regulation of Ras protein signal transduction (GO:0046578)
